# PD227746

Organism: Homo sapiens
Source: Probes & Drugs

Targets (5):
- ALDH1A1 (aldehyde dehydrogenase 1 family member A1): biochemical pActivity 4.9
- PTPN11 (protein tyrosine phosphatase non-receptor type 11): biochemical pActivity 4.65
- KDM4E (lysine demethylase 4E): biochemical pActivity 4.6
- ALOX15 (arachidonate 15-lipoxygenase): biochemical pActivity 5.4
- HPGD (15-hydroxyprostaglandin dehydrogenase): biochemical pActivity 4.85
